SNARE interactions in vesicular transport
Danio rerio, FishEnrichr library KEGG 2019

Set type: genes taking part in a curated pathway

Genes (41):
snap23.1, gosr2, vamp8, stx11a, stx11b.1, stx5al, stx16, stx7l, vti1b, stx2a, stx1a, sec22ba, vti1a, vamp7, bet1l, bet1, stx8, stx10, bnip1b, vamp1a, sec22bb, vamp2, ykt6, stx3a, use1,
stx18, stx1b, stx19, vamp3, gosr1, stx6, vamp1b, stx4, snap23.2, stx5a, stx17, vamp5, stx2b, bnip1a, vamp4, snap29
